synaptic transmission, GABAergic
Canis lupus familiaris, Gene Ontology annotations

The vesicular release of gamma-aminobutyric acid (GABA). from a presynapse, across a chemical synapse, the subsequent activation of GABA receptors at the postsynapse of a target cell (neuron, muscle, or secretory cell) and the effects of this activation on the postsynaptic membrane potential and ionic composition of the postsynaptic cytosol. This process encompasses both spontaneous and evoked release of neurotransmitter and all parts of synaptic vesicle exocytosis. Evoked transmission starts with the arrival of an action potential at the presynapse.

Identifier: GO:0051932
Synonyms: GABAergic synaptic transmission; synaptic transmission, GABA mediated; synaptic transmission, gamma-aminobutyric acid mediated; synaptic transmission, gamma-aminobutyric acid-ergic
Parent terms: is a chemical synaptic transmission
Aspect: biological process
Evidence codes: IBA biological aspect of ancestor; IEA electronic annotation

Genes annotated directly (3):
- GABRB3 (gamma-aminobutyric acid type A receptor subunit beta3): involved in, IBA; IEA
- HAPLN4 (hyaluronan and proteoglycan link protein 4): involved in, IEA
- VPS54 (VPS54 subunit of GARP complex): involved in, IEA

Genes annotated directly: involved in, IBA (14):
- GABRA1 (gamma-aminobutyric acid type A receptor subunit alpha1)
- GABRA2 (gamma-aminobutyric acid type A receptor subunit alpha2)
- GABRA3 (gamma-aminobutyric acid type A receptor subunit alpha3)
- GABRA4 (gamma-aminobutyric acid type A receptor subunit alpha4)
- GABRA5 (gamma-aminobutyric acid type A receptor subunit alpha5)
- GABRB1 (gamma-aminobutyric acid type A receptor subunit beta1)
- GABRB2 (gamma-aminobutyric acid type A receptor subunit beta2)
- GABRD (gamma-aminobutyric acid type A receptor subunit delta)
- GABRE (gamma-aminobutyric acid type A receptor subunit epsilon)
- GABRG1 (gamma-aminobutyric acid type A receptor subunit gamma1)
- GABRG2 (gamma-aminobutyric acid type A receptor subunit gamma2)
- GABRG3 (gamma-aminobutyric acid type A receptor subunit gamma3)
- GABRP (gamma-aminobutyric acid type A receptor subunit pi)
- GABRQ (gamma-aminobutyric acid type A receptor subunit theta)
